# keyhole structure

Organism: Drosophila melanogaster
Source: Alliance of Genome Resources curated wild-type expression

Proventriculus primordium during embryonic stage 15 when it has a keyhole shape due to buckling of the foregut tube.

Genes expressed here (10):
- Tollo (tollo): (embryonic stage 16, RNA in situ) PMID:12617819
- Tehao (tehao): (embryonic stage 16, RNA in situ) PMID:12617819
- dve (defective proventriculus): (embryonic stage 14, immunohistochemistry) PMID:14998929; (embryonic stage 15, immunohistochemistry) PMID:14998929
- Ppn (Papilin): (embryonic stage 15, RNA in situ) PMID:12666201
- shot (short stop): (embryonic stage 14, immunohistochemistry) PMID:14998929; (embryonic stage 17, immunohistochemistry) PMID:14998929; 5 more
- fkh (fork head): (embryonic stage 15, immunohistochemistry) PMID:14998929; (embryonic stage 14, immunohistochemistry) PMID:14998929
- crb (crumbs): (embryonic stage 15, immunohistochemistry) PMID:11118880
- by (blistery): (embryonic stage 17, RNA in situ) PMID:15030759; (embryonic stage 16, RNA in situ) PMID:15030759; 1 more
- arm (armadillo): (embryonic stage 15, immunohistochemistry) PMID:14998929; (embryonic stage 14, immunohistochemistry) PMID:14998929
- N (Notch): (embryonic stage 15, immunohistochemistry) PMID:14998929; (embryonic stage 17, immunohistochemistry) PMID:14998929; 3 more

Identifier: FBbt:00001864
Parent terms: is a proventriculus primordium
